GO term: lumen formation, open tracheal system
Species: Drosophila melanogaster
Database: Gene Ontology annotations
Description: Creation of the central hole of a tube in an open tracheal system through which gases flow.
Identifier: GO:0035149
Synonyms: tracheal lumen formation
Parent terms: is a tube formation; is a regulation of tube architecture, open tracheal system
Aspect: biological process
Evidence codes: HMP high-throughput mutant phenotype; IDA direct assay; IEP expression pattern; IGI genetic interaction; IMP mutant phenotype

Genes annotated directly (34):
- apn (apnoia): involved in, IMP PMID:30645584
- btl (breathless): involved in, IGI with Egfr PMID:23029159
- btsz (bitesize): involved in, IMP PMID:24413568
- CCT3 (Chaperonin containing TCP1 subunit 3): involved in, HMP PMID:21750678
- DCTN1-p150 (Dynactin 1, p150 subunit): involved in, IMP PMID:22407366
- Dhc64C (Dynein heavy chain 64C): involved in, IMP PMID:22407366
- Dlic (Dynein light intermediate chain): involved in, IMP PMID:22407366
- Egfr (Epidermal growth factor receptor): involved in, IGI with Egfr PMID:23029159
- flz (filzig): involved in, IEP PMID:29309404
- gammaCOP (Coat Protein (coatomer) gamma): involved in, IMP PMID:18802472
- garz (gartenzwerg): involved in, IDA PMID:22302994
- ich (ichor): involved in, IMP PMID:29309404
- kkv (krotzkopf verkehrt): involved in, HMP PMID:21750678; IMP PMID:29309404
- klar (klarsicht): involved in, IMP PMID:15848387
- knk (knickkopf): involved in, HMP PMID:21750678
- Membrin (membrin): involved in, HMP PMID:21750678
- Moe (Moesin): involved in, IMP PMID:24413568
- Mtp (Microsomal triacylglycerol transfer protein): involved in, IMP PMID:17603107; IMP PMID:23132924
- Rab35 (Rab35): involved in, IMP PMID:22407366
- Rbcn-3A (Rabconnectin-3A): involved in, IMP PMID:26428009
- Rbcn-3B (Rabconnectin-3B): involved in, IMP PMID:26428009
- rhea (rhea): involved in, HMP PMID:21750678
- Rho1 (Rho1): involved in, IMP PMID:11880359
- Sac1 (Sac1 phosphatase): involved in, HMP PMID:21750678
- Sec23 (Secretory 23): acts upstream of positive effect, IMP PMID:20520821
- Sec24CD (Secretory 24CD): acts upstream of positive effect, IMP PMID:20520821
- shot (short stop): involved in, IMP PMID:11880359; IMP PMID:33112231
- Smn (survival motor neuron): involved in, IMP PMID:23029159
- tau (tau): involved in, IGI with shot PMID:33112231
- Vha68-2 (Vacuolar H[+] ATPase 68 kDa subunit 2): involved in, IMP PMID:26428009
- Vhl (von Hippel-Lindau): involved in, IMP PMID:20516215
- wat (waterproof): acts upstream of, IMP PMID:24183938
- wkd (whacked): involved in, HMP PMID:21750678; IMP PMID:22407366
- Zpr1 (Zpr1): involved in, IGI with Egfr PMID:23029159
